Organism: Homo sapiens
Source: DSigDB
Evidence: approved drug, ChEMBL activity

Targets (4):
- CYP2C9 (cytochrome P450 family 2 subfamily C member 9)
- CYP2C19 (cytochrome P450 family 2 subfamily C member 19)
- CYP3A4 (cytochrome P450 family 3 subfamily A member 4)
- CYP1A2 (cytochrome P450 family 1 subfamily A member 2)

Compound: Arkitropin
